PMC10119310-41598 2023 33059 MOESM4 ESM.xlsx-KEGG-geneset-MAP2K1 MAP2K1
Homo sapiens, Enrichr library Rummagene kinases

Study: PMC10119310
Set type: gene sets mined from supplementary tables of open-access papers
Resource: https://rummagene.com/

Genes (82):
- ACTN1 (actinin alpha 1)
- ACTN2 (actinin alpha 2)
- ALDH3B1 (aldehyde dehydrogenase 3 family member B1)
- ARAF (A-Raf proto-oncogene, serine/threonine kinase)
- ATP5MC2 (ATP synthase membrane subunit c locus 2)
- BAD (BCL2 associated agonist of cell death)
- BCL2 (BCL2 apoptosis regulator)
- C3 (complement C3)
- CACNG3 (calcium voltage-gated channel auxiliary subunit gamma 3)
- CAV1 (caveolin 1)
- CCNB1 (cyclin B1)
- CCND1 (cyclin D1)
- CDK5R1 (cyclin dependent kinase 5 regulatory subunit 1)
- CDKN1B (cyclin dependent kinase inhibitor 1B)
- CHMP5 (charged multivesicular body protein 5)
- COX10 (cytochrome c oxidase assembly factor heme A:farnesyltransferase COX10)
- COX8A (cytochrome c oxidase subunit 8A)
- CSF3 (colony stimulating factor 3)
- CXCL11 (C-X-C motif chemokine ligand 11)
- DCC (DCC netrin 1 receptor)
- DNM1L (dynamin 1L)
- E2F2 (E2F transcription factor 2)
- E2F3 (E2F transcription factor 3)
- FGR (FGR proto-oncogene, Src family tyrosine kinase)
- G6PC1 (glucose-6-phosphatase catalytic subunit 1)
- GJA1 (gap junction protein alpha 1)
- GNS (glucosamine (N-acetyl)-6-sulfatase)
- HLA-DQA1 (major histocompatibility complex, class II, DQ alpha 1)
- HLA-DQA2 (major histocompatibility complex, class II, DQ alpha 2)
- HMGCS2 (3-hydroxy-3-methylglutaryl-CoA synthase 2)
- HSP90AB1 (heat shock protein 90 alpha family class B member 1)
- HSP90AB3P (heat shock protein 90 alpha family class B member 3, pseudogene)
- ICAM1 (intercellular adhesion molecule 1)
- IPPK (inositol-pentakisphosphate 2-kinase)
- KCNMB1 (potassium calcium-activated channel subfamily M regulatory beta subunit 1)
- LTB4R2 (leukotriene B4 receptor 2)
- MAX (MYC associated transcriptional regulator X)
- MOS (MOS proto-oncogene, serine/threonine kinase)
- MPL (MPL proto-oncogene, thrombopoietin receptor)
- MYH11 (myosin heavy chain 11)
- NFATC1 (nuclear factor of activated T cells 1)
- PDC (phosducin)
- PIK3R2 (phosphoinositide-3-kinase regulatory subunit 2)
- PLA2G4E (phospholipase A2 group IVE)
- PLCB3 (phospholipase C beta 3)
- PLCB4 (phospholipase C beta 4)
- PLCG2 (phospholipase C gamma 2)
- PLG (plasminogen)
- PLPP1 (phospholipid phosphatase 1)
- POLD4 (DNA polymerase delta 4, accessory subunit)
- POLR1B (RNA polymerase I subunit B)
- PPP3CA (protein phosphatase 3 catalytic subunit alpha)
- PRKACA (protein kinase cAMP-activated catalytic subunit alpha)
- PRKAG1 (protein kinase AMP-activated non-catalytic subunit gamma 1)
- PRKAR2A (protein kinase cAMP-dependent type II regulatory subunit alpha)
- PRKCA (protein kinase C alpha)
- PTEN (phosphatase and tensin homolog)
- PTTG1 (PTTG1 regulator of sister chromatid separation, securin)
- PTTG2 (pituitary tumor-transforming 2)
- PTTG3P (pituitary tumor-transforming 3, pseudogene)
- PXMP4 (peroxisomal membrane protein 4)
- RIGI (RNA sensor RIG-I)
- RPL36A (ribosomal protein L36a)
- SGCA (sarcoglycan alpha)
- SIAH1 (siah E3 ubiquitin protein ligase 1)
- SNW1 (SNW domain containing 1)
- SV2A (synaptic vesicle glycoprotein 2A)
- TAP1 (transporter 1, ATP binding cassette subfamily B member)
- TCF7L1 (transcription factor 7 like 1)
- TGFB3 (transforming growth factor beta 3)
- TNF (tumor necrosis factor)
- TP53 (tumor protein p53)
- TPM3 (tropomyosin 3)
- UGT2B10 (UDP glucuronosyltransferase family 2 member B10)
- UGT2B11 (UDP glucuronosyltransferase family 2 member B11)
- UGT2B15 (UDP glucuronosyltransferase family 2 member B15)
- UGT2B17 (UDP glucuronosyltransferase family 2 member B17)
- UGT2B28 (UDP glucuronosyltransferase family 2 member B28)
- UGT2B4 (UDP glucuronosyltransferase family 2 member B4)
- UGT2B7 (UDP glucuronosyltransferase family 2 member B7)
- VEGFD (vascular endothelial growth factor D)
- YWHAG (tyrosine 3-monooxygenase/tryptophan 5-monooxygenase activation protein gamma)
